Organism: Rattus norvegicus
Source: Gene Ontology annotations
Aspect: biological process
Evidence codes: IEA electronic annotation; IMP mutant phenotype; ISO sequence orthology

Genes annotated directly (7):
- Daxx (death-domain associated protein): involved in, IMP PMID:17289031
- Ddah1 (dimethylarginine dimethylaminohydrolase 1): involved in, IEA; ISO
- Drd1 (dopamine receptor D1): involved in, IMP PMID:27638511
- Drd2 (dopamine receptor D2): involved in, IMP PMID:27638511
- Epha4 (Eph receptor A4): acts upstream of or within, ISO
- Nfe2l2 (NFE2 like bZIP transcription factor 2): involved in, IMP PMID:24048861
- Ogt (O-linked N-acetylglucosamine (GlcNAc) transferase): involved in, IMP PMID:18539296

Further genes annotated to more specific terms (11):
- Commd1 (copper metabolism domain containing 1)
- Egln1 (egl-9 family hypoxia-inducible factor 1)
- Eno1 (enolase 1)
- Hyou1 (hypoxia up-regulated 1)
- Kdm6a (lysine demethylase 6A)
- Map2k1 (mitogen activated protein kinase kinase 1)
- Nol3 (nucleolar protein 3)
- Pik3cb (phosphatidylinositol-4,5-bisphosphate 3-kinase, catalytic subunit beta)
- Pink1 (PTEN induced kinase 1)
- Tmbim6 (transmembrane BAX inhibitor motif containing 6)
- Vhl (von Hippel-Lindau tumor suppressor)

GO term: negative regulation of cellular response to hypoxia
Any process that stops, prevents or reduces the frequency, rate or extent of cellular response to hypoxia.
Identifier: GO:1900038
Synonyms: down regulation of cellular response to hypoxic stress; down regulation of cellular response to lowered oxygen tension; down-regulation of cellular response to hypoxic stress; down-regulation of cellular response to lowered oxygen tension; downregulation of cellular response to hypoxic stress; downregulation of cellular response to lowered oxygen tension
Parent terms: is a negative regulation of cellular process; is a negative regulation of response to stimulus; is a regulation of cellular response to hypoxia
Regulates: negatively regulates cellular response to hypoxia
Child terms with annotated genes: negative regulation of hypoxia-inducible factor-1alpha signaling pathway (3); negative regulation of hypoxia-induced intrinsic apoptotic signaling pathway (8)
